Organism: Homo sapiens
Source: ENCORI (starBase), predicted sites supported by Argonaute CLIP-seq

Targets (1322):
AAK1, AAMP, AASDHPPT, ABCB6, ABCC10, ABHD18, ABI2, ABL2, AC005520.1, AC009879.2, AC012254.2, AC022400.5, AC068547.1, AC068946.2, AC073508.2, AC093884.1, AC098850.3, AC244197.3, ACSL1, ACSL3, ACSL4, ACTR1A, ACVR2B, ADAM12, ADAMTS9,
ADAR, ADCY2, ADCY3, ADCY6, ADD3, ADH5, ADNP2, ADPRS, AEBP2, AFAP1L1, AFF1, AFG3L2, AGAP1, AGAP2, AGO1, AGO4, AGPAT4, AGPAT5, AGPS, AHCTF1, AHCYL1, AHNAK, AHRR, AIRIM, AK2,
AK4, AKAP1, AKAP11, AKT1S1, AL121758.1, AL133410.3, AL135905.2, AL138752.2, AL391628.1, AL445685.3, ALCAM, ALDH3A2, AMMECR1L, ANKFY1, ANKRD10, ANKRD12, ANKRD50, ANKRD52, AP000295.1, AP1AR, AP1S1, AP1S2, AP1S3, AP2B1, AP2S1,
AP3M1, APAF1, API5, APLN, APOB, AQP1, AREG, ARF1, ARF3, ARFGEF3, ARHGAP12, ARHGAP29, ARHGAP5, ARHGDIA, ARHGEF12, ARHGEF9, ARID5B, ARK2N, ARL4C, ARL5A, ARL5B, ARL8B, ARLN, ARMCX2, ARPC2,
ARRB1, ARRDC4, ASB13, ASH1L, ASIC1, ASPH, ASS1, ASXL2, ATG9A, ATOX1, ATP1A2, ATP2B1, ATP2B2, ATP2B4, ATP6AP1, ATP6V1C1, ATP6V1G1, ATRN, ATXN1, ATXN2L, ATXN7L3, AURKB, B3GLCT, B3GNT5, B4GAT1,
BACE1, BAMBI, BAZ1B, BCL2, BCL2L2-PABPN1, BCL7A, BCL9, BCL9L, BEND6, BEND7, BHLHE41, BICD2, BIRC2, BIRC6, BMAL2, BNIP2, BPNT2, BRCC3, BRD4, BRD8, BRPF3, BRWD1, BSDC1, BTBD1, BTG2,
BUB3, C12orf43, C1orf198, C5, C5orf15, C6orf89, CACNA1E, CACUL1, CALD1, CALM1, CAMK2G, CAMTA1, CANT1, CAP2, CAPRIN1, CAPZA1, CASK, CASTOR2, CAV1, CAV2, CAVIN1, CBFB, CBX2, CCDC117, CCDC144A,
CCDC93, CCN1, CCND1, CCND2, CCND3, CCNE1, CCNJ, CCNT1, CCNT2, CCT3, CCT5, CD2AP, CD44, CD46, CD55, CD59, CDC23, CDC25A, CDC25B, CDC42EP1, CDC50A, CDC73, CDCA8, CDH2, CDH5,
CDK13, CDK6, CDKN1A, CDKN1B, CDKN2AIP, CDRT4, CDS2, CDV3, CEBPA, CENPA, CENPL, CEP44, CERK, CERS6, CFAP97, CFL1, CFLAR, CGN, CHCHD4, CHD2, CHD3, CHMP3, CHP1, CHRNA2, CHST15,
CHUK, CLCN3, CLCN5, CLIP1, CLMP, CLOCK, CMYA5, CNIH1, CNNM3, CNOT1, CNST, COA4, COA5, COL5A3, COPG1, COPS7A, COQ8A, CORO1C, COX10, COX5A, CPOX, CPPED1, CREB3L2, CREB5, CRKL,
CRTAP, CRTC2, CSE1L, CSNK1A1, CSPP1, CTDNEP1, CTIF, CTNNA1, CTNNBIP1, CUL4B, CWF19L1, CXCL12, CXCR4, CYB561D1, CYB5D1, CYBRD1, CYP1B1, CYRIB, CYTH1, DAG1, DCAF12, DCAF16, DCAF7, DCAF8, DCTN2,
DCTN5, DCUN1D4, DDAH1, DDHD1, DDIT4, DDN, DDX17, DDX19A, DDX21, DDX3X, DDX42, DDX6, DENND1A, DENND4B, DENND5A, DERA, DHCR24, DHCR7, DHX8, DICER1, DIDO1, DLAT, DLC1, DLGAP1, DLST,
DMTF1, DNAJB1, DNAJB4, DNAJB5, DNAJC10, DNAJC11, DNAJC13, DNAJC6, DNAJC7, DNM2, DOCK5, DPY19L4, DPYSL3, DSTYK, DUSP3, DUSP4, DUSP6, DVL3, DYNC1LI2, DYNLL2, DYNLT3, DYRK1A, E2F1, EAF1, EDEM1,
EDEM3, EGR1, EHD2, EHF, EID2B, EIF1, EIF3A, EIF4A1, EIF4B, EIF4E2, EIF4EBP2, ELAVL2, ELAVL3, ELAVL4, ELL2, ELOVL4, ELOVL5, ELOVL6, EMP1, ENAH, ENC1, EP400, EPB41L1, EPDR1, EPHA7,
EPN2, EPS15, ERBB3, ERBIN, ERG28, ERGIC1, ESR1, ESRP1, ETF1, ETV3, EVC, EVI5, EXOC5, EXTL3, EYA3, F2R, FAM107B, FAM120A, FAM168A, FAM168B, FAM169A, FAM20B, FAM219B, FAM222B, FAM3A,
FAM47E-STBD1, FAM76B, FAM8A1, FANCE, FBN2, FBXL16, FBXL19, FBXL3, FBXO11, FBXO31, FBXO41, FBXW11, FBXW2, FBXW7, FEM1B, FGF1, FGFBP3, FGFR1OP2, FHIP2A, FJX1, FKBP8, FLOT2, FLRT2, FMNL3, FN1,
FNBP1, FOXD1, FOXK1, FOXK2, FOXN2, FOXO3, FOXP2, FOXRED2, FRMD4A, FRMD5, FRS2, FRY, FSTL3, FTSJ3, FUBP3, FURIN, FYTTD1, FZD1, FZD5, GABARAPL2, GALNT4, GAN, GANAB, GAPVD1, GATAD1,
GATB, GCC1, GCOM1, GDAP1, GDE1, GFM1, GFOD1, GGA2, GHITM, GJB1, GJC1, GK5, GLI3, GLYR1, GMEB2, GMPPB, GNA12, GNAS, GNE, GNL3L, GNS, GOLGA3, GOLGB1, GOLM2, GOLPH3,
GPC4, GPN1, GPR161, GPR176, GPRC5A, GPX7, GRB10, GREM1, GRHL2, GRIA2, GRPEL1, GSE1, GSK3B, GSKIP, GSTM3, GTPBP2, GZF1, H1-0, H3-3B, HACD3, HCFC1, HDHD2, HEATR5A, HECA, HEMK2,
HHEX, HIC2, HIF1AN, HINT2, HMGA1, HMGA2, HMGCS1, HNRNPA0, HNRNPA3, HNRNPDL, HNRNPU, HNRNPUL1, HOXA10, HOXA13, HOXC8, HP1BP3, HSDL1, HSP90AA1, HSPG2, HSPH1, HYAL1, HYCC1, HYCC2, HYOU1, IDH1,
IDS, IER5, IFNAR2, IGF1R, IGF2BP1, IGF2BP2, IGF2BP3, IGF2R, IGFBP5, IL18BP, IL6ST, ILF3, INHBB, INO80, INO80D, INPP4A, INPP5D, IPO7, IPO8, IRAK1, IRF2BP2, IRF4, ITGAV, ITGB8, ITM2C,
ITPR1, ITPRID2, ITPRIPL2, JADE1, JAG1, JAK2, KANSL3, KARS1, KAT6A, KAT7, KCNC2, KCNC4, KCNMA1, KCTD10, KCTD12, KDM2A, KHDRBS1, KHNYN, KIAA1549, KIF13A, KIF1B, KIF3A, KIF3B, KIRREL1, KITLG,
KLF10, KLF12, KLF3, KLHL12, KLHL29, KLHL42, KMT2A, KMT2C, KMT2D, KMT5A, KPNA1, KPNA6, KRT19, KRT80, LAMC1, LAMP1, LANCL1, LAPTM4A, LARP1, LARS2, LATS2, LCLAT1, LCOR, LDB3, LDLR,
LEMD2, LGALSL, LGR4, LIMCH1, LIN28B, LIPH, LITAF, LMO3, LMO7, LMOD3, LNX2, LONRF1, LPGAT1, LPIN2, LPL, LPP, LRATD1, LRFN4, LRP12, LRP8, LRRTM2, LSAMP, LSG1, LSM12, LTAP1,
LTBP1, LTBP4, LTBR, LTO1, LUZP1, M6PR, MACROH2A2, MAFG, MAGT1, MAML1, MAP1B, MAP2, MAP2K6, MAP3K5, MAP3K9, MAP4K5, MAP9, MAPK11, MAPK1IP1L, MAPRE1, MAPRE2, MARCHF6, MAT2A, MAVS, MBNL1,
MBTD1, MCAM, MCFD2, MCL1, MCMBP, MCU, MDK, MDM2, MECP2, MED13L, MED21, MED26, MED29, MEF2A, MEF2C, MEF2D, METTL9, MEX3A, MFN2, MFSD6, MID1, MIDEAS, MIEF1, MIER3, MIMS1,
MINDY2, MKLN1, MKNK2, MKRN1, MLEC, MLLT3, MLXIP, MMGT1, MMP16, MMS22L, MNMIP1, MNT, MOCS2, MON2, MPC1, MPDU1, MPI, MPZL2, MRPL17, MRPL19, MRPL30, MRPL42, MRPL49, MRPS16, MRPS25,
MRPS34, MSL2, MT1X, MTCL2, MTG2, MTMR12, MTMR4, MTPN, MTSS2, MTTP, MTURN, MXD3, MYH9, MYLIP, MYO10, MYO5A, MYO9B, MYORG, MYPOP, NAA40, NABP1, NALF2, NAP1L1, NASP, NBN,
NCK2, NCLN, NCOA3, NCR3LG1, NDFIP1, NDFIP2, NDRG2, NDST2, NECAP2, NECTIN1, NEGR1, NEK6, NEMP1, NES, NF2, NFATC3, NFIA, NFIC, NFKBIE, NHSL3, NKAPD1, NMT1, NOLC1, NOP58, NOTCH2,
NOVA1, NPTX1, NQO1, NR2F6, NR3C1, NR3C2, NRCAM, NRN1, NRP1, NRP2, NT5C2, NUCKS1, NUDCD3, NUDT16, NUFIP2, NUP210, NXPE3, NXPH4, ODC1, OGT, ONECUT2, OPN3, ORMDL3, OSBP, OSTM1,
P4HB, PABIR2, PABPN1, PACS1, PACSIN3, PAG1, PAK2, PALM2AKAP2, PANK3, PAQR9, PCDH9, PCDHGA1, PCDHGA10, PCDHGA11, PCDHGA12, PCDHGA2, PCDHGA3, PCDHGA4, PCDHGA5, PCDHGA6, PCDHGA7, PCDHGA8, PCDHGA9, PCDHGB1, PCDHGB2,
PCDHGB3, PCDHGB4, PCDHGB5, PCDHGB6, PCDHGB7, PCDHGC3, PCDHGC4, PCDHGC5, PCGF3, PCMTD2, PDCD10, PDCD6-AHRR, PDCD6IP, PDE1C, PDE3A, PDE4A, PDGFB, PDHX, PDIA6, PDIK1L, PDLIM5, PDPR, PEA15, PEAK1, PEG10,
PELI3, PFKFB2, PGK1, PGRMC2, PHACTR2, PHC3, PHF13, PHF20, PHF23, PHF3, PHF6, PHLDB1, PHLPP2, PI4K2A, PIK3C2B, PIK3R1, PIK3R3, PIM2, PITHD1, PITPNA, PITPNB, PJA2, PKM, PKNOX2, PKP2,
PLA2G15, PLAGL2, PLCG1, PLD6, PLP1, PLXNA1, PLXNA2, PMAIP1, PMEPA1, PMP22, PNMA8B, POC1B-GALNT4, POGK, POGZ, POLE3, POLR2K, POLR2M, POLR3F, PON2, POU2F1, POU2F2, PPARA, PPIL4, PPM1F, PPM1K,
PPP1CC, PPP1R12C, PPP1R2, PPP2R5D, PPP2R5E, PPP3R1, PPP4R1, PPP6R3, PRDM2, PRELID3B, PREX1, PRKACB, PRKAR1A, PRKCE, PRKCH, PRKCI, PRLR, PROX1, PRPF19, PRPF3, PRPF38B, PRPSAP1, PRRC2C, PRRX1, PSAP,
PSD3, PSD4, PSKH1, PSME1, PSMF1, PTAR1, PTDSS1, PTEN, PTP4A1, PTPN11, PTPN18, PTPRJ, PURA, PURB, PVR, QSOX2, RAB11FIP1, RAB11FIP2, RAB12, RAB13, RAB14, RAB1B, RAB22A, RAB27B, RAB30,
RAB39B, RAB3GAP1, RAB40B, RAB5C, RAB9A, RABL6, RACGAP1, RAD23B, RAI14, RANBP1, RAP2C, RAPGEF1, RASA2, RASSF2, RASSF3, RB1CC1, RBFOX2, RBM12B, RBM24, RBM39, RBM8A, RBMS1, RBSN, RC3H2, RCOR1,
RDH11, RELT, RETREG1, RETREG3, RETSAT, RGS5, RHOBTB3, RHOT1, RHPN1, RICTOR, RILPL2, RIMOC1, RLF, RMND5B, RNF122, RNF145, RNF157, RNF24, RNF34, RNMT, RNPS1, ROR2, RPL13A, RPL22, RPL7L1,
RPRD1A, RPS6KA4, RPS6KA5, RPS6KC1, RRAS2, RREB1, RRS1, RSRC2, RTL6, RTL8C, RYR2, SAMD4B, SCAF11, SCARB1, SCARB2, SCD, SCML1, SCN2A, SCN9A, SCRG1, SCRT2, SDHA, SEC24C, SEC24D, SEC61A1,
SEL1L, SELENON, SEMA4B, SENP3, SENP3-EIF4A1, SENP5, SEPTIN11, SEPTIN3, SEPTIN9, SERINC3, SERP1, SERPING1, SESN2, SETD5, SFRP1, SFXN2, SFXN3, SFXN5, SGPL1, SGSH, SGTB, SH2B3, SH3BP4, SH3BP5L, SH3PXD2A,
SHC1, SIK1, SIN3A, SKI, SKIL, SLC11A2, SLC16A10, SLC17A7, SLC19A2, SLC1A2, SLC22A3, SLC23A2, SLC24A2, SLC25A27, SLC25A29, SLC25A44, SLC25A46, SLC2A3, SLC30A7, SLC31A2, SLC35A2, SLC35B4, SLC37A3, SLC38A1, SLC38A2,
SLC39A14, SLC43A3, SLC44A2, SLC45A3, SLC4A1AP, SLC5A3, SLC67A2, SLC6A8, SLC7A1, SLC7A5, SLC9A1, SLC9D1, SLFN5, SLITRK4, SLK, SMAD3, SMAP1, SMARCE1, SMC4, SMCO4, SMCR8, SMG1, SMG5, SMOC1, SMURF2,
SNN, SNRK, SNTA1, SNTB2, SNX13, SNX17, SNX18, SNX30, SOCS4, SOCS7, SOD2, SORBS1, SORBS2, SOS1, SOS2, SOWAHC, SOX4, SP1, SPARC, SPATA2, SPCS3, SPIN1, SPINT2, SPN, SPOPL,
SPPL3, SPRY4, SPRYD7, SPTLC2, SQSTM1, SRGAP1, SRP72, SRP9, SRPK2, SRSF7, SRSF8, SRXN1, SSR3, STARD13, STARD4, STARD7, STAT6, STBD1, STC2, STIP1, STK35, STMN1, STMN4, STRAP, STX12,
STX3, STXBP5, SUCLG2, SUCO, SUGP2, SUPT16H, SUZ12, SVIL, SYNCRIP, SYNPO2L, SYNRG, SYPL1, TAB3, TADA3, TAF2, TAF5, TAOK1, TAOK2, TBC1D14, TBC1D20, TBC1D5, TBC1D9, TBCEL, TBX3, TCF12,
TCF3, TCF4, TCF7L1, TCIM, TCP11L1, TEAD1, TEAD3, TENT4A, TENT4B, TENT5A, TET1, TET2, TET3, TEX261, TFAM, TFAP2A, TGFBR2, TGOLN2, THBS1, THBS2, THSD4, THUMPD1, TIMM10B, TIMM17B, TIMMDC1,
TIMP2, TLE3, TLE5, TM9SF4, TMCC3, TMED1, TMED5, TMED8, TMED9, TMEFF2, TMEM101, TMEM127, TMEM132B, TMEM164, TMEM170B, TMEM237, TMEM243, TMEM255A, TMEM263, TMEM39A, TMEM87B, TMOD3, TMPO, TMSB10, TMT1A,
TMTC3, TNFRSF10D, TNFRSF12A, TNRC6B, TOMM5, TOP1, TOR1AIP1, TOR2A, TOR3A, TP53INP1, TPRA1, TPRG1L, TPT1, TRAF3IP2, TRAK1, TRIAP1, TRIB3, TRIM14, TRIM2, TRIM4, TRIM44, TRIM65, TRMT11, TRPC1, TRPM7,
TSN, TSPAN33, TSPAN5, TSPAN6, TSPYL4, TTN, TUSC2, TVP23C-CDRT4, TXNDC12, TXNIP, TXNRD1, TYW3, UBA2, UBA6, UBE2E1, UBE2G1, UBE2G2, UBE2H, UBE2J1, UBE2L6, UBE2R2, UBE2Z, UBLCP1, UBN2, UBP1,
UBQLN1, UBQLN4, UFD1, UFL1, UFM1, UGDH, UHMK1, UPF3B, UQCC1, UQCR11, USP14, USP2, USP32, USP37, USP47, VASH1, VASP, VEZT, VGLL4, VHL, VPS13C, VPS26B, VPS37C, VPS41, VPS54,
WAC, WASF2, WASF3, WBP2, WDR26, WDR4, WDR55, WDR76, WEE1, WNK1, WSB1, WWC3, XPO1, XPO7, XRCC5, YARS1, YEATS2, YIPF4, YIPF6, YOD1, YWHAG, YWHAH, YWHAZ, YY1, ZBTB21,
ZBTB34, ZBTB39, ZBTB7A, ZC2HC1A, ZC3H13, ZC3H4, ZC3H7A, ZCCHC24, ZDHHC16, ZDHHC17, ZDHHC22, ZDHHC7, ZFAND1, ZFHX3, ZFP36, ZFX, ZKSCAN1, ZMIZ1, ZMYND8, ZNF106, ZNF146, ZNF189, ZNF217, ZNF257, ZNF264,
ZNF281, ZNF3, ZNF304, ZNF362, ZNF37A, ZNF384, ZNF395, ZNF410, ZNF451, ZNF512B, ZNF629, ZNF638, ZNF655, ZNF708, ZNF740, ZNF770, ZNF862, ZNHIT1, ZNRF3, ZSWIM3, ZWILCH, ZYG11B

microRNA: hsa-miR-204-5p
